# establishment of body hair planar orientation

Organism: Drosophila melanogaster
Source: Gene Ontology annotations
Aspect: biological process
Evidence codes: IMP mutant phenotype

Orientation of body hairs, projections from the surface of an organism, such that the hairs all point in a uniform direction along the surface.

Genes annotated directly (1):
- ft (fat): involved in, IMP PMID:16687445

Identifier: GO:0048105
Parent terms: is a establishment of body hair or bristle planar orientation
